Disease: combined oxidative phosphorylation deficiency 25
Species: Rattus norvegicus
Database: Alliance of Genome Resources disease annotations
Description: A combined oxidative phosphorylation deficiency that has material basis in homozygous or compound heterozygous mutation in the MARS2 gene on chromosome 2q33.1.
Identifier: DOID:0111468
Synonyms: COMBINED OXIDATIVE PHOSPHORYLATION DEFECT TYPE 25; COXPD25
Parent terms: is a autosomal recessive disease; is a combined oxidative phosphorylation deficiency
Evidence codes: IEA electronic annotation

Associated genes (1):
- Mars2 (methionyl-tRNA synthetase 2, mitochondrial): implicated via orthology, IEA based on MARS2 (Hsa)
